Organism: Candida dubliniensis CD36
Source: Gene Ontology annotations
Aspect: molecular function
Evidence codes: IEA electronic annotation

Genes annotated directly (1):
- MAA: enables, IEA

Further genes annotated to more specific terms (8):
- CD36_10900 (uncharacterized protein)
- CD36_29570 (ribosome biosynthesis protein)
- CD36_32320 (uncharacterized protein)
- CD36_35294 (peptide alpha-N-acetyltransferase complex A subunit)
- ESA1
- GCN5
- HAT1
- RTT109

GO term: acetyltransferase activity
Catalysis of the transfer of an acetyl group to an acceptor molecule.
Identifier: GO:0016407
Synonyms: acetylase activity
Parent terms: is a acyltransferase activity, transferring groups other than amino-acyl groups
Child terms with annotated genes: N-acetyltransferase activity (7); O-acetyltransferase activity (1)
